Organism: Danio rerio
Source: Alliance of Genome Resources disease annotations
Evidence codes: IEA electronic annotation; TAS traceable author statement

Associated genes (15):
- mmp2 (matrix metallopeptidase 2): marker via orthology, IEA based on MMP2 (Hsa)
- abcg2a (ATP-binding cassette, sub-family G (WHITE), member 2a): implicated via orthology, IEA based on ABCG2 (Hsa)
- adrb3b (adrenoceptor beta 3b): implicated via orthology, IEA based on ADRB3 (Hsa)
- prps1a (phosphoribosyl pyrophosphate synthetase 1A): implicated via orthology, IEA based on PRPS1 (Hsa)
- trpa1a (transient receptor potential cation channel, subfamily A, member 1a): implicated via orthology, IEA based on Trpa1 (Rno)
- prps1b (phosphoribosyl pyrophosphate synthetase 1B): implicated via orthology, IEA based on PRPS1 (Hsa)
- a1cf (apobec1 complementation factor): implicated via orthology, IEA based on A1CF (Hsa)
- adrb3a (adrenoceptor beta 3a): implicated via orthology, IEA based on ADRB3 (Hsa)
- mmp30 (matrix metallopeptidase 30): marker via orthology, IEA based on MMP3 (Hsa)
- uox (urate oxidase): implicated, TAS (nz56) PMID:36553446
- abcg2d (ATP binding cassette subfamily G member 2 (JR blood group)): implicated via orthology, IEA based on ABCG2 (Hsa)
- si:ch1073-513e17.1 (si:ch1073-513e17.1): implicated via orthology, IEA based on SLC17A3 (Hsa)
- hp (haptoglobin): implicated via orthology, IEA based on HP (Hsa)
- mmp9 (matrix metallopeptidase 9): marker via orthology, IEA based on MMP9 (Hsa)
- trpa1b (transient receptor potential cation channel, subfamily A, member 1b): implicated via orthology, IEA based on Trpa1 (Rno)

Further genes annotated to more specific terms (1):
hprt1

Disease: gout
An arthritis that has material basis in uric acid crystal deposits located in joint.
Identifier: DOID:13189
Synonyms: articular gout; Gouts
Parent terms: is a purine-pyrimidine metabolic disorder; is a arthritis; is a Crystal Arthropathies
Child terms with annotated genes: HRPT-related hyperuricemia (1)
